Ikzf3 (IKAROS family zinc finger 3)
Mus musculus, TFLink, small-scale evidence

Targets (2):
- Myc (Myc proto-oncogene, bHLH transcription factor): inferred by curator [TRRUST]; PMID 29087512, 20566697
- Igll1 (immunoglobulin lambda-like polypeptide 1): chromatin immunoprecipitation assay, inferred by curator [GTRD, TRRUST]; PMID 11387214, 29087512, 27924024
